# Retinoid cycle disease events

Organism: Homo sapiens
Source: miEAA, miRPathDB Reactome mature

microRNAs (2):
hsa-miR-143-3p, hsa-miR-335-5p
